Gene set: MP:0006303 abnormal retinal nerve fiber layer morphology
Species: Mus musculus
Database: Enrichr library MGI Mammalian Phenotype 2017
Set type: genes associated with a phenotype

Genes (13):
- Aspa (aspartoacylase)
- Atoh7 (atonal bHLH transcription factor 7)
- Fasl (Fas ligand)
- Grn (granulin)
- Gucy1a1 (guanylate cyclase 1, soluble, alpha 1)
- Itga6 (integrin alpha 6)
- Lrp5 (low density lipoprotein receptor-related protein 5)
- Opa1 (OPA1, mitochondrial dynamin like GTPase)
- Opa3 (optic atrophy 3)
- Pax2 (paired box 2)
- Pou4f2 (POU domain, class 4, transcription factor 2)
- Sod1 (superoxide dismutase 1, soluble)
- Tspan12 (tetraspanin 12)
